Organism: Danio rerio
Source: Alliance of Genome Resources disease annotations
Evidence codes: IEA electronic annotation

Associated genes (1):
- dcaf17 (ddb1 and cul4 associated factor 17): implicated via orthology, IEA based on DCAF17 (Hsa)

Disease: Woodhouse-Sakati syndrome
A syndrome characterized by hypogonadism, alopecia, diabetes mellitus, intellectual deficit and extrapyramidal signs with choreoathetoid movements and dystonia that has material basis in homozygous or compound heterozygous mutation in the DCAF17 gene on chromosome 2q31.1.
Identifier: DOID:0112264
Synonyms: diabetes-hypogonadism-deafness-intellectual disability syndrome; diabetes-hypogonadism-hearing loss-intellectual disability syndrome; hypogonadism, alopecia, diabetes mellitus, mental retardation, and extrapyramidal syndrome; hypogonadism, alopecia, diabetes mellitus, mental retardation, deafness, and extrapyramidal syndrome; progressive extrapyramidal disorder with primary hypogonadism, mental retardation, alopecia; progressive extrapyramidal disorder with primary hypogonadism, mental retardation, and alopecia
Parent terms: is a autosomal recessive disease; is a intellectual disability; is a hypogonadism; is a syndrome; is a basal ganglia disease; is a Cardiac Arrhythmias; is a diabetes mellitus; is a alopecia
